Organism: Homo sapiens
Source: miEAA, miRWalk GO mature

microRNAs (10):
hsa-miR-101-3p, hsa-miR-124-3p, hsa-miR-17-3p, hsa-miR-221-3p, hsa-miR-26b-5p, hsa-miR-320a-3p, hsa-miR-324-3p, hsa-miR-484, hsa-miR-615-3p, hsa-miR-93-5p

microRNA set: GO0035567 non canonical wnt receptor signaling pathway
